# GEMIFLOXACIN

Organism: Homo sapiens
Source: Probes & Drugs

Targets (10):
- GYRA: inhibitor; biochemical pActivity 5.25; drug target
- PARC: biochemical pActivity 6.52
- ABCC4 (ATP binding cassette subfamily C member 4 (PEL blood group)): cellular pActivity 4.13
- DPP4 (dipeptidyl peptidase 4): biochemical pActivity 5.57
- KDM4E (lysine demethylase 4E): biochemical pActivity 4.5
- HSD17B10 (hydroxysteroid 17-beta dehydrogenase 10): biochemical pActivity 4.4
- LMNA (lamin A/C): biochemical pActivity 6.2
- DRD1 (dopamine receptor D1): biochemical pActivity 4.99
- GYRB: inhibitor; biochemical pActivity 5.25; drug target
- CHRM2 (cholinergic receptor muscarinic 2): biochemical pActivity 4.76
